# UCGGUUA

Organism: Mus musculus
Source: miEAA, miRBase Seed family mature

microRNAs (1):
mmu-miR-9b-5p
